Serpini1
Mus musculus, miEAA, miRTarBase mature

microRNAs (4):
mmu-miR-27a-3p mmu-miR-297a-5p mmu-miR-425-5p mmu-miR-9-5p
